# Progenitor cell, Fetal hypothalamus

Organism: Mus musculus
Source: CellMarker 2.0
Tissue: Fetal hypothalamus
Condition: normal

Marker genes (1):
- Nkx2-1 (NK2 homeobox 1): experiment (PMID 31420539)

Cell Ontology: CL:0011026
Papers: Single cell transcriptome analysis of developing arcuate nucleus neurons uncovers their key developmental regulators. Nature communications 2019 (PMID 31420539)
